Organism: Sus scrofa
Source: Gene Ontology annotations
Aspect: biological process
Evidence codes: IBA biological aspect of ancestor

Genes annotated directly (1):
- MSH3 (mutS homolog 3): involved in, IBA

Further genes annotated to more specific terms (15):
BATF EXOSC3 EXOSC6 HSPD1 LIG4 MSH2 NFKBIZ NHEJ1 PCYT1A PRKDC RNF8 SANBR SMC2 SMC4 TCF3

GO term: somatic recombination of immunoglobulin gene segments
The process in which immunoglobulin genes are formed through recombination of the germline genetic elements, as known as immunoglobulin gene segments, within a single locus.
Identifier: GO:0016447
Synonyms: somatic recombination of antibody gene segments
Parent terms: is a somatic diversification of immune receptors via germline recombination within a single locus; is a somatic diversification of immunoglobulins
Child terms with annotated genes: somatic recombination of immunoglobulin genes involved in immune response (9); immunoglobulin V(D)J recombination (6)
